Therapeutic Target Database, clinical trial target

Drugs by highest clinical status
Phase 1/2: SRP-9003

Function: Component of the sarcoglycan complex, a subcomplex of the dystrophin-glycoprotein complex which forms a link between the F-actin cytoskeleton and the extracellular matrix.
Synonyms: Beta-SG; 43 kDa dystrophin-associated glycoprotein; 43DAG; A3b
Gene: SGCB
Target: Beta-sarcoglycan (SGCB)
